Phenotype: adhesion: decreased
Species: Nakaseomyces glabratus CBS 138
Database: Candida Genome Database phenotype annotations
Description: Adherence to a substrate in the environment or in a host.

Genes whose perturbation gives this phenotype (10):
- AED1 (AED1): null, haploid, classical genetics, 50% reduction in adherence to endothelial cells PMID:21726406
- FRE6: null, haploid, classical genetics, to ovary epithelial cells PMID:24987864
- MSS11 (Mss11p): null, haploid, classical genetics, reduced adherence to two epithelial cell types ex vivo PMID:38239503
- EPA1 (EPA1): null, haploid, classical genetics, CHO-derived epithelial cell line Lec2; identical results were obtained with HEp2 cells PMID:10417386
- PWP7 (PWP7): null, haploid, classical genetics, 66% reduction in adherence to endothelial cells PMID:21726406
- SUB2 (ATP-dependent RNA helicase SUB2): repressible, haploid, classical genetics, to kidney epithelial cells PMID:38743788; reduction of function, haploid, classical genetics, under high iron conditions PMID:38743788
- PDR1 (drug-responsive transcription factor PDR1): gain of function, haploid, classical genetics, adhesion to bone marrow-derived macrophages (BMDMs) PMID:23460523
- AWP2 (AWP2): null, haploid, classical genetics, reduced adhesion to polystyrene PMID:34962966
- EPA6 (EPA6): null, haploid, classical genetics, to human cells under anaerobic conditions PMID:41405483
- EFG1 (Efg1p): null, haploid, classical genetics, adhesion to plastic surfaces PMID:34285314
